# Abdomen distended

Organism: Homo sapiens
Source: DisGeNET, all sources
Class: Finding

Score 0.1 to 0.3 (103):
ACTG2 ALDOB ANK1 ARSA BRCA1 C1QA C1R COL2A1 NKX2-5 SLC26A3 SLC26A2 TYMP EPB42 EPHB4 EWSR1 FOXE1 FLI1 FLNA FSHR G6PC1 MNX1 HLA-DQA1 HLA-DQB1 IL12A IL12RB1
INHBA INSR IRAK1 ITGA6 IRF5 ITGB4 KRT8 KRT18 LIPA LRP5 MECP2 MYH11 MYLK MYO5B NPHS1 SLC26A4 PHKA2 PHKG2 POLG POU1F1 POU2AF1 PRKCSH PROP1 PSAP RET
SLC2A2 SLC4A1 SLC5A1 SLC5A5 SLC9A3 SPIB SPP1 SPTA1 SPTB STAT4 STX3 TG THRA THRB NKX2-1 TPO TSHB TSHR WAS WT1 PAX8 LHX3 HESX1 PIGQ TRIP11
ZEB2 TNFSF15 SPINT2 DLL3 SEC63 POLG2 TNPO3 LMOD1 RRM2B DUOX2 SAR1B DYNC2I1 TRMU TTC7A WDR35 IFT80 DDRGK1 ALG8 MMEL1 DYNC2H1 TCTN2 LHX4 DYNC2I2 MESP2 UNC80
FREM2 IYD DUOXA2

UMLS: C0000731
